# Cebpd (CCAAT/enhancer binding protein delta)

Organism: Mus musculus
Source: ChIP-Atlas target genes
Method: ChIP-seq peaks within 1 kb of the transcription start site, averaged over public experiments; at most 1,000 genes are listed

Genes ranked by mean peak score (1000):
Rbm39, Hnrnph1, Knl1, Cotl1, Abhd11, Psmb3, Rpia, Pex16, Stk25, Hjurp, A730008H23Rik, Sf3b2, Il6ra, H2aj, Ssu72, Spty2d1, Tbrg1, Slc45a4, Klhl33, Lztfl1, Nnt, Tcta, Rhoa, Smad6, Pnp,
Mideas, Mcm3, Pdap1, Bud31, Mpc2, Dcaf6, Atp6v1f, Ndrg1, Man1b1, Ptgs2, Nup35, Rad23b, Prmt3, Ccdc77, Abcc5, Tnfaip6, Echdc3, Ddit3, Hmbs, Trib1, Eif4a1, Gtf2f1, Dclre1c, Ikzf5, Acadsb,
Junb, Ndufs7, Atp1a3, Herpud1, Srsf2, Mfsd11, Acaa1a, Myd88, Smarca2, Hmox1, Morf4l2, Atp6v0a1, Dars2, Nfkbia, Neil1, Cdk4, Fcrlb, Aacs, Ccdc97, Pdss1, Atp7b, Alg11, Dhx33, Pcf11, Mnt,
Bacc1, Sec23ip, Chac1, H4c14, Dhrs9, Chd1, Atrnl1, Psen1, Irf2, Baz1b, Smc4, Ift80, Cutc, Cox15, Oxsm, Spry4, Atg10, Npr1, Ltbr, Cnpy3, Cep295, Sbf2, 1110002E22Rik, Stk40, Csnk1g2,
Abcf2, Etf1, Fosb, BC003965, Gpat3, C3, Plscr4, Ilf2, Rnf149, Miip, Fv1, Dhrs7, Cox19, Rpl10a, Abcb1b, Qtrt2, Ccdc191, Slc38a7, Ogfod1, Nudt21, Prepl, Camkmt, Syncrip, Hmgxb3, Gins1,
Gbp2, Isg20, Neurl4, 2810408A11Rik, Tank, Gucy2g, Ccp110, Sh2b2, Cast, Zbtb44, Brd4, Pbld2, Hnrnph3, Nfkbiz, Osbpl9, Ccdc47, Naxd, Fdxr, Mocos, Ddx42, Nsun4, Map3k8, Mars1, Mapk14, Hipk3,
Tomm6, Ptpn12, Sumo2, Trim56, Jmjd8, Ccng2, Dram1, Taco1, Eid2b, Iars1, Ddx49, Cope, Arl14ep, Fes, Slpi, Prkx, Galnt9, Sdad1, Mis18bp1, Leng9, Ttc21b, Klhdc10, Ptcd1, Cpsf4, Lonrf1,
Per1, Gosr1, Gcc1, Rffl, Nupr1, Uvssa, Nfe2l2, Atp13a4, Tti2, B3galt9, Znrf1, Ctbs, Cry2, Bms1, Got1, Amz2, Itgb7, Klhl24, Adgrg3, H2ac19, H2ac18, Enc1, Csde1, Ifitm6, Dtnbp1,
Vps26a, Prkag2, Slc17a8, Frrs1, Slc35e3, Abraxas1, Trib3, Samd12, Clcn3, Kifc5b, Hnrnpf, Il23a, Pycr1, Kifc1, Meig1, Fam110a, Zfp672, Sh3bp5l, Got2, Ehd1, Rangap1, Ggact, Coq5, Ppm1f, Mocs1,
Ogt, E4f1, Zzef1, Cyb5d2, Spen, AI987944, Lgals3, Pole3, 4933430I17Rik, Pate1, Ppia, Clec12a, BC107364, Fas, Napepld, Hnrnpl, Sestd1, Plekhg2, Ehf, Ahi1, Ier2, Wdr90, Akt2, Mndal, Sars1,
Fut7, C1s1, Zbtb12, Prxl2c, Ywhag, Taf8, Chka, Ifi204, Cyp51, Pfdn4, Cyp24a1, Mob3a, Izumo4, Ptpn23, Ociad1, Acss2, Lcn2, Ppp2r5a, Il1rn, Tecr, Dck, Atf3, Nfe2, Tmem192, Litaf,
Apba3, Slc7a11, Fam168a, Usp2, Dpagt1, Ap5s1, Tex261, Fip1l1, Pafah2, Ctsl, Prr13, Ciart, Gm4925, Arl1, Trem2, Echs1, Letm2, Dynlt2a2, Dynlt2a3, Ruvbl2, Gys1, Tnfrsf1a, Mon1b, Tcte3, AI429214,
Spi1, Cars1, Mllt11, Cdc42se1, Yars1, S100pbp, Bin1, Pabpc1, Dpp9, Slc1a4, Alg1, Sephs2, Depdc5, Ero1a, Ctf1, Dedd2, Apc, Fancl, Txndc12, Btf3l4, Apon, Ggnbp2, Ifitm2, Cdkn1b, Atg9b,
Aktip, Tmem33, Klra2, Atg16l1, Spin1, Tbc1d13, Tal1, Cdk2ap2, Hal, Xdh, Epb41, Nfkbil1, Atp6v1g2, Polr3e, Shq1, Ermard, Dse, Il6, Snrnp200, Smarcb1, 1810024B03Rik, Rab40c, Dlx4, Atxn2l, Fbxo32,
Camkk2, Ermardl1, Slc25a25, Mia2, Dus1l, Mal2, Zkscan6, Smg8, Mthfd1l, Ftsj1, Plk3, Pafah1b2, Cacul1, Rab1a, Msmo1, Wbp2, Serpini1, Pdcd10, Hlx, Hsd17b7, H2az2, Degs1, Fuca1, Prr5l, Eola1,
Tfpt, Prpf31, Man2c1, Camk2n2, Dnmt3l, Ankrd1, Sp2, Clpb, Cd2bp2, Tcirg1, Wfdc2, Nars1, Zfp1, Ermardl2, Gmeb2, D16Ertd472e, Tnfsf13b, Map4, Nrdc, Rnf39, Tgif1, Sema4c, Snx27, Meis1, Rpl41,
Flt1, Xrcc5, Niban2, Rpl3, Cyp4f18, Zbtb10, Vav3, Plekhh3, Slc33a1, Lipn, Kcnab1, Ebag9, Tnfaip3, Srd5a3, Hivep2, Ppp1r15b, Spred1, Prmt5, Clcf1, Them4, Gas7, C1s2, Septin11, Gpr153, Fetub,
Eif1, Adgre1, Pgs1, Aars1, Gpr35, Mxd1, Slbp, Rps6ka4, Pex10, Nat9, Tmco6, Specc1, Uqcrfs1, Tm9sf4, Mark2, Il3ra, Gabbr1, Dnajb9, Lats2, Mctp1, Arid5a, Prkag1, Dus3l, Ddb2, Cyb5r1,
Pef1, Lmbrd1, Prr3, Nfil3, Gnl1, Frat2, Slc38a2, Fosl1, Xrcc6, Desi1, Itpr3, Ifi211, Rsrp1, Flot1, Pnkp, Hbs1l, Rps6ka1, Pkmyt1, Tpcn1, Drc10, Phc3, Tcf3, Samhd1, Zfp386, 2010003K11Rik,
Ube2m, Rab5b, Hbp1, Ybx3, Msl1, Angpt1, Hoxa1, Ankrd22, P2ry6, Tssk6, Ndufa13, Gpr84, Dnpep, Tfec, Tnfsf14, Cfap43, Arhgap24, Hcar2, Tenm4, Rtn3, Fam111a, Yipf2, Timm29, Ptprk, Fam107b,
Mettl6, Eaf1, Mthfr, Clcn6, Cebpg, Dhrs7b, Sorbs1, Sars2, Mrps12, Anp32b, Pla1a, Lims1, Nmt1, Sirpa, Orai2, Timm8b, Sdhd, Akr1b1, Blcap, Stat1, S100a8, Spns1, Dlx1, Top1, Filip1l,
Foxs1, Suco, Opa3, Agtrap, Camp, Gcdh, Ttc9c, Hnrnpul2, Hmgn2, Itih1, Arhgef1, Eif2s2, Casc3, Dido1, Pgm1, Gramd1b, Eps8, BC049762, Spop, Ptpre, Slc3a2, Alyref2, Ift56, Hnrnph2, Gla,
Anxa3, Ftl1, Atf1, Csf3r, Zhx2, Mcemp1, Kat7, Ccnd3, Cd302, Rbm4, Rab21, Josd1, Miso1, Brap, Acad10, Cdk19, Nagk, Lrrc63, Lcp1, Clec4e, H4c8, Hspa1b, Malt1, Prdx6, Atp13a3,
Ccny, Adcy7, Eif4ebp1, Commd4, Rnf13, Timm8a1, Lrmda, Col12a1, Tram2, Gpx1, Gid8, Gm12500, Ampd2, Rhobtb1, Tbk1, Nr1h3, Tuba1c, Birc6, Ctps2, Cndp2, Slc20a1, Ccni, Rabgef1, H3c7, H2bc9,
Bmf, Ccdc22, Cyb5r4, Parp16, Timm22, Irf2bp1, Fbxo11, Nfatc3, Slain2, Bhlhe40, Igsf6, Dynlt2b, Zfp707, Reep4, Senp8, Myo9a, Tsnaxip1, Ranbp10, Shmt2, Pcdhgb5, Polr2m, Nub1, Zmat5, Uqcr10, N4bp2l1,
Polr2a, Lin54, Ubr4, Lypd3, Ptp4a1, Phip, E2f8, Relch, Pign, Wdr7, Phaf1, Atf4, Septin2, Hdlbp, Atf6, Flvcr2, Adar, Golph3l, Slc25a27, Gas2l3, Cyp39a1, Ormdl3, Stat3, Nxf1, E2f2,
Tcp11l2, Evi5l, Gars1, Tmem258, Fen1, Abcc3, M6pr, Fxn, Il1b, Wnt1, 2010109A12Rik, Zfp706, Dtx4, Faf1, Tnrc18, Eapp, Dsn1, Nfe2l1, Cask, Hrh1, Skida1, Sacm1l, Aldh3a2, Retreg2, Cnppd1,
Cd1d1, Abcb8, Kctd11, Arid4a, Flna, Cyth1, Zfp809, Slc10a7, Rbmxl1, B9d2, Ppp6r3, Ran, Cers2, Per2, Ncapd2, Mrpl51, Pus3, Ddx25, Qki, Zwint, Lrrc61, Smarcad1, Sarnp, Ormdl2, Tfdp1,
Naa50, Stard5, Ugp2, Zkscan3, Vasp, Akap13, Ccl3, Kif13a, Capns1, Glipr1, Trappc1, Cntrob, Casp4, Noct, Rfwd3, Vrk1, Mrfap1, Cln5, Ptprf, H1f8, Tgm2, Per3, Gcnt2, Fyn, Fnbp4,
Cd47, Nfx1, Gadd45b, Fam193a, Enkd1, 4933405L10Rik, Prpf8, Eml6, Wdr36, Dph5, Hacd2, Tnfsf13, Tmem9, Ctse, Acot7, Hdac5, Nab1, Trim33, Dvl2, Atf7, Atad2, Ifi203, Tmem150b, Hdac1, Nck1,
Wwtr1, Etfrf1, Dnai7, Ralgds, Nat10, Pyroxd2, Tle5, Trim13, Vps4b, Hmgb2, Ddx5, Lrrc73, Vps36, Spag1, Pi16, Hacd1, Dcaf11, Nt5dc3, Ppp2r5c, Tmem154, Etfbkmt, Nek6, Glg1, Slc10a3, Gm44504,
Dlgap5, Slk, Rps27a, Clhc1, Tor1aip2, Tor1aip1, Csnk1d, Mon1a, Iah1, Zfp623, BC029722, Zcchc2, Mmp19, Slfn10, Steap4, Chek1, Samd8, Cd320, Tmco4, Adipor1, Hspa14, Cdnf, Erlin2, 1700030J22Rik, Aldh18a1,
Mthfsl, Oasl1, Wdr5, Acvr2b, 9930111J21Rik2, Eef1g, Zfp112, Mgst1, Fam161a, C5ar2, Orm1, St6galnac6, Patl1, Kpna1, Fam117b, Naa38, Cyb5d1, Grhl2, Mmp8, Becn1, Tmem87b, Pitpnb, Rhoq, Bcl6, Shc1,
Bcr, Fam234a, Tdrd3, Ifngr2, Gm20346, Acat2, Alkbh5, Mib2, Sertad2, Rras, Sgk1, Hnrnpa2b1, Cbx3, Or10aa1, Hoxa5, Xbp1, Plek, Gsk3a, Asmt, Zfp207, Ecpas, Trf, Lnpep, H2-K1, Scrib,
Coq9, Ciapin1, Thsd1, Ing1, Prune1, Mthfd2, Mindy1, 2010315B03Rik, Ppt1, Rpl27, Uqcrq, I830077J02Rik, Gbp7, Ip6k2, Hikeshi, Hexim1, Igfbp6, Cstf2t, Rfxank, Pcgf1, Mef2bl, Borcs8, Adap1, Itga1, Cep43,
Usp36, Rab5if, Pnkd, Aamp, Nudt18, Efr3a, Tmc6, Trip6, Eef1a1, Commd1, Tbc1d15, Gpt2, Zfp326, Nxt2, Dcaf1, Uspl1, Mxd4, Xrn2, Tmbim6, Zfp493, Pigz, Bola1, Saa3, Zfp384, Osbpl3,
Ids, Mrpl54, Ngdn, Nsa2, Gfm2, Tmem237, Pld4, Rab7, Tecpr1, Coq10b, Zc3h14, Ugt1a6a, Ranbp2, Ttll13, Slc35e1, Wdfy2, Acp2, Mroh1, Ripor2, Rbpms, Ngef, Neu2, Cers6, Zrsr2-ps1, Poglut2,
Bivm, Ugdh, Ist1, Tnk2, Exosc9, Clint1, Katnal1, Vamp8, Il1r1, Ckap2l, Taf15, Mlycd, Tnfsf4, Uchl5, Extl3, Tsnax, Rasgrp2, Bcas3, Fn1, Slc9d1, Dcun1d2, Zfp266, Zranb3, R3hdm1, Mcpt8,
Cyba, Scn5a, Snf8, Nos2, Unc13d, Eef2kmt, Fam53c, Zmym6, Primpol, Nadk, Casp3, Slc16a14, Rbm26, Or8g2, Rpl9, Lias, Zc2hc1a, Rab44, Cryzl1, Nde1, Wasf1, Cdc40, 2310030G06Rik, Adhfe1, Cyrib,
Csf2rb, Ifi202b, Hnrnpa3, Gjb3, Tnip3, Sec62, Mgst2, Ctsz, Tuba1a, Dglucy, Ankrd11, Tlr7, Tcf25, Zfp212, Naa60, Agfg2, Tmem25, Sfxn5, Colgalt1, Sypl1, Asgr2, Scaf11, Naa35, Diaph2, Wdr27
